Organism: Xenopus tropicalis
Source: Alliance of Genome Resources disease annotations
Evidence codes: IEA electronic annotation

Associated genes (1):
- rbm12 (RNA binding motif protein 12): implicated via orthology, IEA based on RBM12 (Hsa)

Disease: schizophrenia 19
A schizophrenia that has material basis in heterozygous mutation in the RBM12 gene on chromosome 20q11.
Identifier: DOID:0080281
Synonyms: RBM12-RELATED CONDITION; schizophrenia 19 with or without an affective disorder; SCZD19
Parent terms: is a schizophrenia
